determination of stomach left/right asymmetry
Sus scrofa, Gene Ontology annotations

Determination of the asymmetric location of the stomach with respect to the left and right halves of the organism.

Identifier: GO:0071909
Parent terms: is a determination of digestive tract left/right asymmetry; part of stomach development
Aspect: biological process
Evidence codes: IEA electronic annotation

Genes annotated directly (1):
- NPHP3 (nephrocystin 3): involved in, IEA
